GATA6 (GATA binding protein 6)
Homo sapiens, ChEA3 tissue library, breast

Content: genes co-expressed with the factor in samples of this tissue

Co-expressed genes (299):
FOSL1, NGF, NECTIN3, CFL2, XAGE1A, POC1A, HABP4, BAG2, CKAP2L, NFKBIE, C9orf40, PPP2R5D, CCN1, CSF2, PGBD1, ANKRD13C, AXL, CLIC1, KLHL4, XAGE1B, MAP7D3, PIMREG, CDC42EP2, C4orf46, CTNNAL1,
BDNF, PPIL1, LOXL2, TRAM2, MALSU1, ADORA2B, STAC, DDAH1, CCRL2, HMGA1, KIF2C, KIFC1, MAMLD1, BYSL, FZD2, CPOX, EXT1, COL13A1, CNN3, TYMS, IGFBPL1, TMEM171, REXO2, TARS1, TOX2,
KCTD14, NELFE, ERCC2, TCF19, ENO1, DEK, CUTA, S100A5, RCN1, ZIC2, NOL7, DNTTIP1, NCAPG, TMEM92, MRPL14, AC009237.17, AC009238.7, PHLDA1, KRABD1, NCEH1, DIAPH3, CDCA8, ETV1, MED20, SYDE1,
TUBB, MAP1B, SMIM13, GARS1, BUB1, FOXA2, DSN1, UBE2E2, LARP6, IL1RAPL1, PVR, TCEAL9, PLP2, VIM, HRH1, HSD17B11, ETV5, FAM171A1, SAP30, AC009237.16, E2F7, SNRPC, ERCC6L, ACSL5, NEK6,
HACD1, DNMBP, HOXD1, PAK1IP1, UBE2C, CDC20, GTSE1, SPRY2, CCNA2, MICU3, EIF2S2, WDR1, RNF8, PHF19, HPCAL1, GCNT2, SRPK1, ZNF502, RAI14, MICAL2, PBK, FOXQ1, TBCC, EEF1E1, CCDC50,
CCNJL, PLAC8, ANLN, DEPDC1, DYNC1LI1, ADSL, MEA1, GNG12, PFN1, LAYN, ZFAND3, SMARCA1, EBNA1BP2, SRM, CISD1, SERTAD2, MAPK14, TOMM34, CAPN2, RP1-89D4.1, INPP1, AC108463.2, ARHGAP42, EHD1, AP2S1,
AURKB, TOMM6, HJURP, CEP55, PELO, ZBTB45P2, ANXA5, TPX2, EMP3, MRPS10, ABL2, KIF15, CSF1, AC009238.8, ACTR8, RP11-45M22.4, YWHAE, CCDC190, RRAGC, EXOSC9, IPO5, CSNK2B, ERI1, ACO1, ERRFI1,
MTCH1, LRRC42, TMEFF1, NDC80, TMEM69, GAR1, PIN4, ZNHIT6, SHB, HASPIN, KHDRBS3, NOG, RIOK1, GMNN, CENPW, PTTG1, TUBA1C, NFE2L3, EPHA2, CCNB1, ACTB, APLP2, CENPQ, RGMB, CLTA,
STMN1, RHEB, SNRNP40, CHST7, MTCO2P16, EIF6, DDX46, RBL1, SNX12, MAPRE1, DARS1, GPAT2, CDCP1, BCAT1, CDCA2, PSAT1, MAGOH, SPDL1, DHFR, PPP1R18, KIF4A, BMP4, TMEM160, MAD2L1, NUDCD1,
MRPL17, PRIM2, SLC43A3, DLGAP5, ARL2, FANCE, GEMIN4, PAFAH1B2, ACTR5, C6orf52, EMC6, SYNJ2, STOML2, PRKCA, RAB23, DHX16, CTD-2006C1.10, STAMBPL1, LMNB2, FEN1, CKS2, NUDC, TMEM14C, CWC15, SNAPC1,
CTU1, CKS1B, MAMSTR, ARHGEF18, GNRH1, MGAT2, NDUFAF2, IGF2BP2, CENPI, CDC25A, QSOX1, EXOSC3, SUPT3H, DDX10, TTC1, MELK, CHRAC1, RRP36, NUAK1, POGLUT3, PDP1, FLNC, CHCHD1, SNX7, ADAMTS12,
PGM1, ZW10, CAVIN3, SHC3, CCL26, CHST11, HCCS, WWC2, LPIN2, CUL2, ELAVL1, OTUB2, ROR1, HMSD, GADD45GIP1, MMP24, HEG1, PODXL, RBPJ, SMURF2, FERMT2, NUDT5, CCDC85B, MSRA
